Organism: Drosophila melanogaster
Source: Gene Ontology annotations
Aspect: biological process
Evidence codes: IEA electronic annotation; IMP mutant phenotype

Genes annotated directly (6):
- Burs (Bursicon): involved in, IMP PMID:15242619; IEA
- e (ebony): involved in, IMP PMID:8580497
- Pburs (Partner of Bursicon): involved in, IMP PMID:15703293
- speck (speck): involved in, IMP PMID:32709620
- stw (straw): involved in, IMP PMID:21138977
- Zyx (Zyxin): involved in, IMP PMID:20648572

Further genes annotated to more specific terms (5):
ATP7, Ddc, Duox, ple, Ype

GO term: chitin-based cuticle sclerotization
The process of hardening of a chitin-based cuticle.
Identifier: GO:0007593
Parent terms: is a molting cycle, chitin-based cuticle; is a developmental maturation; is a molting cycle process
Child terms with annotated genes: adult chitin-containing cuticle pigmentation (6)
